Organism: Homo sapiens
Source: Human Protein Atlas

Genes (149):
ACADVL ADPRM AKAP10 ALKBH5 ANKFY1 ATPAF2 AURKB BACC1 BORCS6 C1QBP CAMTA2 CDRT15 CENPV CHD3 CLUH CNTROB COPS3 COX10 CRK CTDNEP1 CYB5D1 CYB5D2 DERL2 DHRS7B DHX33
DPH1 DRG2 DVL2 EIF4A1 EIF5A ELAC2 ELP5 EMC6 ENSG00000263620 EPN2 FLII FOXO3B FOXR1 FXR2 GABARAP GEMIN4 GID4 GLOD4 GPS2 HASPIN INCA1 INPP5K KDM6B KIAA0753 KIF1C
KRABD2 LIAT1 LLGL1 LOC122526780 MAP2K4 MAPK7 MED11 MED31 MED9 METTL16 MIEF2 MINK1 MIS12 MNT MPDU1 MRM3 MYBBP1A MYO1C NAA38 NCBP3 NCOR1 NDEL1 NEURL4 NLGN2 NUP88
OVCA2 PAFAH1B1 PELP1 PEMT PER1 PFAS PFN1 PHF23 PIGL PITPNA PLD2 PLD6 PLSCR3 PRPF8 PSMB6 RABEP1 RAI1 RNASEK RNASEK-C17orf49 RNF167 RPA1 RPAIN RPL22L1 SACK1G SAT2
SCO1 SENP3 SGSM2 SHMT1 SHPK SLC16A13 SLC25A11 SMCR8 SMG6 SMYD4 SPAG7 SPECC1 SREBF1 SRR STX8 TAX1BP3 TLCD3A TMEM102 TMEM107 TMEM11 TMEM256 TNK1 TOP3A TP53 TRAPPC1
TRPV1 TSR1 TTC19 TVP23B TVP23C TVP23C-CDRT4 TXNDC17 UBB UBE2G1 USP22 VAMP2 VPS53 WDR81 WRAP53 YWHAE ZBTB4 ZNF18 ZNF232 ZNF286A ZNF287 ZNF594 ZNF624 ZSWIM7 ZZEF1

Gene class: Cell line expression cluster 42: Non-specific - Unknown function
